# H3K4me3_fibroblast of lung_hg19_3

Organism: Homo sapiens
Source: Harmonizome dataset ENCODE Histone Modification Site Profiles
Set type: histone modification site profile
Association: gene-histone modification site profile associations by modification of histone near gene in cell line
Measurement: histone DNA-binding by ChIP-seq

Genes (2162):
APOM, ARL8B, CASP9, ARID5B, ACTN1, BMP3, ARHGAP1, ATG4C, FBXW10B, ACOT1, C1orf35, BRD3, AADAT, ALDH3B1, LINC02908, CFAP119, BTBD19, ABHD14A-ACY1, CAMK1D, AGT, AP2B1, APOBEC3B, ACOT13, BYSL, AMD1,
CCT5, CDH2, CD24, C1QL3, CAPNS1, CELF4, CENPA, ADGRA3, C2CD4A, ADAM22, ANKMY1, CAPN15, BACC1, CFAP298, AHCY, CCDC43, ACSF3, ARG2, AHI1, ARSK, ARHGAP44, BUD13, ADCY4, BNC2, MTRES1,
ACSL6, ACTR6, BSDC1, ATOX1, CDKL2, BRSK2, CDC5L, TLE5, ANKRD50, AUP1, C3orf18, CCDC160, BCAP31, ACE, C9orf50, AFAP1L2, APOBEC3F, BMI1, AKAP5, ARL6IP6, ABCA8, BSN-DT, BOLA3-DT, ADGB, B9D1,
AIFM2, B4GALNT2, ABAT, CDC123, AMOTL2, ARMC5, ACP1, CD55, ARL15, LINC02693, APOOL, CDS2, ABCB6, FSAF1, ACSL4, APH1A, C16orf46, AIMP2, BGN, AP4M1, KYAT1, C5orf22, ASB1, CATSPERT, CDK18,
ACTRT3, BDNF-AS, ARHGEF9, CCND1, CCDC169-SOHLH2, AARS1, CZIB, CA2, BRIX1, AKR1E2, CALB2, CFAP210, B3GNT2, CAMKMT, ABCF3, CCDC92, CDC7, CEP170B, ALG3, AP3M2, BCL9L, BDH2, FMC1, CAGE1, ANKRD53,
APOA5, CD2AP, BLZF1, NOPCHAP1, C1orf50, ATP5MG, BLOC1S3, ADAT3, CASD1, ARID5A, ARPC3, ADAM15, C20orf144, CD4, ADAM11, BDKRB1, BLM, AGAP11, CCDC24, AVEN, VSIR, ARPC4, ACTR8, HDHD5-AS1, BBS1,
ANKRD20A3P, ATL2, CEP19, BANK1, ATXN2, CCDC169, C1QTNF2, ASAP3, ARCN1, CCDC126, APH1B, B3GNT4, CARD16, ARPC1A, SVBP, CCDC6, APPBP2, CARD10, CATSPERD, B4GALNT3, AP1G1, ACTG1, BPNT1, BCAT2, AK2,
ADAM33, ACAA2, ATF4, CCDC102A, APEX2, APC2, ABCD1, C11orf58, APPL1, ANAPC11, BIK, ARHGAP21, BFAR, ATF3, CRYBG1, AGK, TOP6BL, AATF, ABLIM2, AHNAK2, PVALEF, ARRDC3, CLBA1, ARHGAP29, ANAPC5,
ALKBH5, ACTC1, CDK7, BCL9, ADGRL2, ANK3, CACNA1D, ANKS6, AKAP12, B3GALT4, CDC37L1, CARNS1, ATP1B2, CFAP206, C10orf53, CACNB2, CARS2, AURKA, C11orf68, ABCB4, C22orf46P, ALDH1L2, CAMKK1, QNG1, ARFIP1,
ATAD2B, ATG16L2, ARHGEF7, BORA, ATPAF2, ANP32E, ARSA, ADAR, CHCT1, APLP2, ADH1B, BRIP1, AIF1L, BSCL2, C2CD3, ANGEL1, CDH12, C2orf69, ARID4B, CEP162, KICS2, ALS2CL, CABIN1, CCDC85A, CDKL3,
CCDC7, BCL3, C12orf71, CDKN1A, BEND4, AIRE, ARMH3, ADSS2, CCDC136, PGGHG, TSLIG2, XTBD1, ARHGAP33, B3GALT5-AS1, CAPG, TMEM250, ARL6, ARHGAP5, DGLUCY, BRI3BP, ATG4D, C14orf132, ABL2, CCNE2, AFF1,
ADIPOR1, CCR10, SLIRP-OT1, MIX23, ANKRD30BL, BRCC3, LINC01621, ARFGAP2, ATF6, CDK11A, GOLM2, BHLHA15, CASP8AP2, AMER1, B3GAT3, ARAP3, BACH1, ANO2, AOX1, CCP110, C8orf33, ARC, BCAN, ADAMTSL4, AHNAK,
ANXA6, ALG5, CDC23, BABAM1, ASIC1, CELSR1, CALB1, CCDC22, BEX4, B3GALNT2, C18ORF21, INTS13, ADGRB3, BANP, C11orf91, AIDA, CCDC122, ARHGAP23, ARFIP2, ANKRD27, BOD1, ACTR3B, ABCG2, C16orf82, AFMID,
BRD7, C3orf52, BIRC5, CACNG8, FYB2, ACCS, CD38, AMDHD2, FIRRM, BACE2, ADAM9, ASPHD1, C15orf61, ARHGAP27, AMZ2, ASPHD2, AP3M1, CAPRIN1, ABHD2, CCDC124, TIMM29, CARD6, CCNT1, ATP6V1A, APLN,
CDHR2, B9D2, BMS1P4, ASCL1, ADCK2, ADORA1, LINC02909, ARFGEF3, AGAP3, B3GNT8, CD164, ARID3B, CLMB, AXDND1, CACNA1S, ARHGEF26-AS1, AFAP1L1, ACTR1A, ATP2A1, CDS1, ATP5F1B, FAAP100, CSTPP1, BMP6, AGTPBP1,
AGMAT, BATF2, CDC42EP4, BCAT1, APIP, ANXA3, AMIGO1, BNIP3, CACNA1C, B2M, CDKN2B-AS1, ARSB, C6orf132, ARID1B, CBY1, FAM174C, ARHGAP4, C19orf44, APC, C2orf42, INTS15, ARL4A, BMPR1A, CCDC134, ABHD11,
AP4B1, ATRIP, DOCK8-AS1, ACAT2, ARHGEF28, CEMP1, CEP131, ANKRD18A, ACOT4, ABI2, ARMCX5-GPRASP2, ATXN7L1, ABCB10, MIR1915HG, ARHGEF10L, CD9, TRAPPC14, CD276, ANGPTL5, AASDH, ALDH2, AKR7A2, ATG13, CAPN10, ASB6,
C8orf34, CAND1, CCNB2, CASZ1, ABCC6P1, ATP6V1D, ADAM23, ATP1A1-AS1, AAR2, AP1S3, AZIN2, AKT1S1, BRCA2, ADGRA2, CCDC18, CCDC82, BTC, CBX3, ALDH16A1, BMF, BAALC, ACAT1, ARL5A, ADAMTSL5, CASP4,
HOATZ, SPOUT1, BOLA3, ADAMTS14, ALYREF, ATF7IP, ARIH2OS, COXFA4L3, ARVCF, CBX4, ANAPC4, AGO2, BAALC-AS2, BAIAP3, ABCD3, AGPAT4, C8G, CDIP1, BRAF, ACTR5, CELSR3, ABHD1, DNAAF9, AK5, CD274,
AIMP1, ANKZF1, ATP8B2, AKR1A1, ANKRD63, CCDC88A, NKAPD1, BRINP3, ABCC4, BICDL1, C11orf65, CDC40, ARID1A, CASKIN1, CARD11, APBA1, ALDH9A1, C1QTNF7, ASB16, CCDC181, ANGPTL4, BEAN1, CCNYL1, CDH11, CCDC107,
STUM, CD2BP2, CD72, AAMDC, AKAP8L, MRNIP, CD151, BCAP29, CCDC144CP, BTF3, PHAF1, CD34, ALG6, C7orf25, BECN1, BZW1, BRCA1, ZFTA, CDH4, ANKRD10, ATP6V1C2, CELF5, ATP8A1, BOK-AS1, BEND3,
C15orf40, CCDC28A, LIAT1, AOPEP, TMEM268, METTL26, BTF3L4, APOC1, CAV1, CBS, BCL7C, CDCP1, ANP32A, ABHD4, BAHD1, APTX, C3orf38, ARMC7, C1orf174, ATP6V0E1, CBLL1, CDCA7L, CALU, BOK, CACNG4,
C2CD2L, BAG2, ARL8A, TRMO, CDH24, YWHAH-AS1, CALCRL, ARNT, ADAMTS6, ALOX5, CDH18, CAPS2, POPDC1-AS1, EMSY, AP1M1, AK7, CCDC88C, ARMH1, ASPM, CDCA8, ANKRD36B, BTD, CEP135, CDH15, CCRL2,
ATOH7, CD46, CCT6A2P, ADSS1, C19orf38, CACNA2D1, ASCL2, ILRUN, ATP5F1C, CBX8, C22orf15, TWNK, CDC14B, ADAMTS8, HIKESHI, C5orf15, ADRA2A, AXL, ARPC5L, TMEM121B, CASS4, ACOT7, BBS4, ATP2A2, ASAH1,
CCDC69, CCDC144BP, CBR3, CDK16, ATF7IP2, ANPEP, AKR7A3, CDKN1B, BICD1, AHCYL1, CYBC1, ADCY8, ATP5F1E, CENPI, AP5Z1, ANOS1, ALAS1, ATP6V1C1, ABCC5, CAMK4, AMACR, ASB7, CA14, BCL11A, CAMK1G,
ARHGAP24, AVL9, BABAM2, BCS1L, AVPR1B, ACP5, ADAMTS20, AKR1C1, CCDC117, AGA, CPLANE1, ALPK1, ANKRD39, ANKRD52, CADM2, CCZ1B, CCDC97, ACER3, CARS1, CCDC77, BCAS4, AGGF1, C3orf62, ASF1B, YJU2B,
PGCKA1, ATRAID, ACADM, ATP6V1G1, ALDH6A1, CDR2L, CARINH, ATP7B, ARIH2, CCNA2, BCL2L10, ABCC10, ACSL5, CACTIN-AS1, BHLHE40, GET3, ARFGAP1, ALKBH1, APBB3, C6orf62, C5orf34, CDK12, ARMC6, ANKRD6, EPCIP-AS1,
DIPK2A, C1QTNF4, ACTN2, CEP290, MISO1, CFAP90, ALG8, CD83, BMP8B, API5, CAMK2N2, CDC6, CCNC, ATE1, ARMC1, ASH1L, B3GNT7, ADIPOR2, ARRB1, BTN2A1, CCDC80, BCL2L12, ATAD2, AIFM3, ALS2,
CCNB1, CENPBD1P, ACADVL, ADCY3, CDIPT, ATP9A, C14orf93, AIFM1, CACUL1, CDKL4, CDK17, C11orf96, CCDC106, BTN2A2, ABHD17C, ALG11, CAMK2G, CCDC59, FERRY3, ANTXR1, SPINDOC, ABHD12, BCKDHB, CCDC78, LTAP1,
CALCB, C8orf44, CC2D2B, CACTIN, KNL1, ANGPTL2, ADNP, BCKDHA, ADD1, ACVR1C, CATSPERE, DEMA1, ACOX1, CCL2, CDNF, CDC42EP1, CDC42, ATP2B4, C12orf60, POLR1G, C19orf47, AP4E1, FAM241A, AARS2, BEND6,
BUB1, RIMOC1, B4GALNT4, ADPRM, ABCG4, BRMS1, ASH2L, CCNA1, CBX7, ATP13A2, CASKIN2, ADM2, CAPZA1, CEBPD, CAMSAP2, ANXA2R, C1orf53, ATP5MC3, SLF1, ARHGEF2, CCNG1, B4GALT7, ARHGEF1, AZIN1, C5orf24,
ACAA1, BAP1, CDKN2C, B4GALT6, ADAMTS1, ATM, BRINP2, CCDC163, AHCYL2, CD109, ARF3, AKIRIN1, CDC34, C6orf89, ADGRL1, ACVR1B, C8orf48, ARL2-SNX15, ASXL1, ANXA7, ARFGEF1, AMPD2, CDCA7, ARPC4-TTLL3, ACTR3C,
ARF4, BARX2, ADGRF3, MAIP1, CDADC1, ALG10B, CCNO, C22orf39, ANXA5, BEX2, C6orf118, BCL2L2, ANKHD1-EIF4EBP3, CDC20B, ARL3, ATP6V1F, ATP5PD, ARPP19, ANP32B, ABHD17B, ACP3, ATP1B1, CENPW, ADGRG6, ASTN2,
CCDC25, C4orf33, CDIN1, ARSD, ANXA11, CDC25A, CEP170, BST1, ADCK5, ANGEL2, ANXA2, TMEM132E-DT, CCDC150, BIRC6, CALHM2, BMPR1B, ANKFY1, UQCC6, B4GALT5, ACOT11, AUTS2, BCAR3, CEP120, CCNE1, CDC20,
AGBL4, AARD, CBARP, ZNG1E, ARPC1B, B3GALNT1, CASK, ARMCX3, ACSF2, C17orf107, BTBD9, AGTR1, BACE1, BMAL1, CCNT2, ABCD4, MTRFR, CCDC14, ATP6AP2, ADAMTS19, CCDC38, ATP2A3, BBOF1, AGL, WDCP,
C11orf87, ANKRD19P, C10orf67, ANO3, ATXN1L, BHLHA9, PEAK3, B4GALNT1, BARD1, CCNL1, BAIAP2L1, BBLN, ANKMY2, ATL3, ARF5, BID, CDC14A, CAMK2N1, BIN3, CCM2, ADGRV1, CPAP, ATG9A, ADGRG2, C21orf91,
ALDOA, CCDC50, ATP5MF-PTCD1, CCAR1, AAMP, ARL14EP, ODR4, BRPF3, ATG2B, BTBD7, ASPSCR1, BUB1B, CALR, BTBD6, CENPK, ARHGEF11, CDC42BPG, C16orf86, CBLN3, CCND2, ACACA, AEBP2, LINC02913, BTG4, CFAP276,
ADI1, AP5M1, BTRC, CEP152, ARL16, ANKRD46, ARHGEF10, CCDC112, CENPT, MTNAP1, CCDC93, ADAP1, BMP2, AANAT, CDK1, C6orf141, CCDC74B, TRIR, ANKK1, CDAN1, CA12, AKT1, BMP4, ADD3, CENPN,
AEN, ARHGEF39, ANKRD28, CCNL2, ZNG1C, BACH2, ACVR2B, COQ8B, CD14, C1orf21, ATP6V0B, AREL1, C1orf198, C11ORF48, CAPZA2, HAPSTR1, WASHC3, ALKBH2, CELF6, CCDC185, AKT3, CCDC127, ADAM10, ABCD2, BLOC1S4,
BTG1, ARHGAP19, AHSA2P, AARSD1, AQP5, ARHGEF25, AP3D1, CA7, BORCS7, ALKBH7, ABCC1, CENPE, ASPH, CYREN, CCNJ, BRI3, ACOX3, ACADS, CCNF, CDK8, CCDC28B, ADH5, ARF1, ARIH1, ATP6V1E1,
ATXN7L2, BBS7, ATG101, CCDC175, EPOP, NAXE, CBX2, ARL6IP1, CENPB, APOBEC3G, ARL13B, CANX, C9orf72, ACBD3, CEBPZ, CEND1, C1orf122, BNIP1, AGO1, C1RL, RTRAF, ACTB, BTAF1, C19orf25, ANKRD44,
C1QTNF1, AGPAT2, ABHD10, C4orf36, BBS9, CDA, ADRB2, ATP5F1A, ACIN1, ADAM12, BTBD1, ANKRD18B, CCS, CENPP, CAMSAP3, ANKS3, ACRBP, CARM1, CCDC32, CACYBP, ANKS1A, BCAS2, C1orf54, S1PR3, CCDC89,
BARHL1, B4GALT4, ANTXR2, AJUBA, BBS10, CCDC146, CCT3, CIROZ, ARFGAP3, ASGR1, ADAMTS3, ARID4A, AFG3L1P, ABCA5, SPACA9, BAK1, DEPP1, ATP6V0E2, ATP1A2, APP, CCDC81, CFAP100, ARHGAP20, C9orf85, VMA22,
ATG7, ABTB2, C1orf94, ANAPC13, C7orf57, ANKDD1A, ALG13, BCL10, TEDC1, BMS1P1, C17orf100, ADPRH, ANKRD36BP2, BTN2A3P, ATF5, ANKRD33, ACSS2, ARL2BP, ALDH1B1, BASP1, C9orf40, ADRM1, ADD2, ACOX2, ACOT12,
CD59, ACSM3, AIRIM, ADAMTS2, ALDH1A3, AMOTL1, ATG2A, ADCK1, ADCY6, ATAD5, CDKN3, ANKRD26, LINC02817, ATXN2L, ACO1, MACIR, ABCB8, ATP1A1, ATRNL1, CFAP68, AP3B1, ADAMTS7, ABHD3, ARMCX2, SNHG32,
C8orf76, ACVR1, CD302, CDKN2A-AS1, HPF1, ABHD18, PRXL2C, ANKLE2, AASDHPPT, ADGRE5, BMP2K, ALDH7A1, GPAT3, CDK15, CDK2AP1, AMDHD1, CDPF1, ARSL, ADAMTSL1, CFAP77, ARHGEF12, DNAAF8, ANKRD9, ACLY, ACOT8,
ADORA2B, ALOXE3, ASB8, ANAPC1, C8orf44-SGK3, CCND3, C1orf52, ATG5, ACADL, ARHGEF40, ABHD8, BRF1, ATG4B, APEH, AGPAT1, AP1B1, CABCOCO1, ADO, CCT6A3P, ARGLU1, CATSPER2P1, CCT6B, APPL2, CDC27, BROX,
ADGRE2, ARHGAP31, ABCA3, C2orf15, RBIS, ADA, ARHGEF37, ARMC3, DMAC2, APBB2, PAK6-AS1, ANO8, ASNSD1, ASS1, CDKN2B, BLOC1S1-RDH5, BCAM, CADM1, ARL9, CACNA1B, ATP8B3, BAMBI, BOC, CEP104, ATP6V0D1,
BIVM, CAPN5, APBB1, CCDC66, BBIP1, C19orf53, MEIOC, CARNMT1, ANKRD31, BFSP1, CENPO, B4GALT3, CEP192, ANKRD35, ATP6V0A1, CAMKK2, BLCAP, CD81, ANKLE1, ATN1, ATP5MJ, CACNB1, ALDH5A1, ATP13A1, BAZ2B,
BCL2L13, CCDC142, CAV2, B3GNT1, CADM4, ALG12, TMEM266, AQP3, CCDC39, ANAPC10, B3GNT9, CELSR2, PCOTH, BRME1, BCL6, ATP10A, C8orf58, CAPN2, DORIP1, ANKRD40, ERG28, B3GAT1, ARSG, BLOC1S1, ARSI,
ACBD6, CCDC148, FAM241B, C2CD2, CCDC83, CCDC62, CD8A, CEP15, ADAMTS10, C16orf95, ABTB1, AREG, ACTN3, ARPIN, ABHD14B, ALKBH6, AHSA1, CCDC34, CASC3, AP1S2, ALG9, BAZ1A, CCSAP, AURKB, FNDC11,
CACNB4, ABCB7, CCNH, GPAT4, CCDC63, AK8, C1QBP, AHSP, INAVA, ARMCX6, ASB13, CDC42EP2, AP3S1, C1S, ARHGAP17, ANXA4, CACFD1, ABI3BP, ADAMTS5, LINC02897, C2CD5, BRD8, BMPR2, CAHM, B3GALT2,
CADPS2, CDK11B, ACYP2, MYG1, MICOS13, BTN3A2, CALR3, ALDH1L1, ATG4A, CC2D2A, ASF1A, GPRASP3, ATAD1, PEX39, ANO5, AK1, BORCS7-ASMT, CDKN1C, ATPAF1, ARMC9, RTL10, AKAP9, C2orf68, AGFG2, C1orf74,
ARL10, CCDC159, PALM2AKAP2, CDCA2, CAMK1, POPDC1, CDC25C, ATP5ME, AMFR, ARL6IP5, C1orf56, CABLES1, ASAP1, C3orf80, ACTL10, ACAN, CAB39, C1orf220, CCNI, ACER2, ATP1B3, BLMH, BPTF, ACSS1, CA5BP1,
ARPIN-AP3S2, BCO2, CFAP263, CDC45, ABCA2, ADAMTS4, SAMTOR, ATP6V1B2, APOBEC3D, HDIP1, ADCY9, CABYR, ARHGEF18, ADRA1B, ALKBH8, CDK19, CDC42BPA, ACOT2, CD1D, AKR1B10, CACNA1A, AGPS, CBFB, C1QL4, ACAD9,
ARHGDIG, AK9, CD99L2, AFAP1, ADRA2C, SELENOH, CEP126, CA5B, CDK9, CAT, BCL2L1, BCL6B, SHLD1, ANKRD13D, ARMC10, CDR2, AEBP1, ARL5C, ALG1, ATP7A, BCHE, AR, CALY, APOE, AMOT,
ACD, CD44, CDKN2AIP, GATD3, AIG1, BOP1, CCDC13, ASXL2, C11orf71, ARMC8, ANKRD29, BAZ1B, ARRDC1, AP3B2, BRF2, CFAP73, CDKN2D, B3GALT6, ACTR1B, CARD19, CDCA5, CACNA1G, ASCC1, ACAD8, BTBD8,
ATF2, ASAH2B, AP1AR, CCDC71L, B4GALT2, ANAPC15, ANKRD11, AKT2, AMIGO3, ATXN1, AP2A2, ATR, ABHD15, BCRP2, KYAT3, ANKRD16, VPS50, ZNG1A, CCDC40, BAG3, AGPAT3, C19orf12, ABHD6, AMPD3, AKAP8,
ABCA7, BET1, FAAP20, CCDC68, CANT1, ANKRD13C, CD200, CDC25B, CDC16, AP4S1, ANKRD20A5P, CAPN1, ABLIM3, ACTG2, CAMKV, AKIP1, BRD4, BCL2A1, ANKRD42, ATRX, HROB, ATAD3B, BLOC1S2, CDK10, ARHGEF26,
CDK5R2, CBLB, C18orf32, ACBD4, BCKDK, ANKS1B, BSN, CD248, BDP1, BEND5, APRT, C1orf115, CFAP299, ANKAR, CACNA1E, CA13, ADK, ACTR10, ATXN7L3, CAMTA2, ADAMTS9, BPGM, C10orf95, AMN1, ATG12,
ATP8B1, CALM3, ASB5, CDK5RAP2, AP2S1, AP2M1, BIRC3, AGPAT5, ARHGEF3, CDK5RAP1, ANAPC16, IHO1, ANKRD37, APAF1, ATG3, CCDC167, AKAP1, BRD9, CCZ1, AGO4, ATP11A, CDCA3, BCDIN3D, CABP1, CD63,
ARRB2, CFAP300, ATF6B, BRAT1, GON7, AGBL3, APBA3, ARF6, C12orf56, ARV1, APOL1, BLOC1S5, ODAD2, APOA1, ATP9B, ATP5MF, ACTMAP, APOBEC3C, AASS, ALX1, ACTN4, CAAP1, CCNJL, C8orf82, CDK6,
CCDC171, CAND2, ADSL, ECRG4, RPP38-DT, AGBL5, LINC02875, BCL2L2-PABPN1, BAG1, CBX3P2, AFF2, ALDOC, TEDC2, CDK2AP2, ALX4, CCDC74A, NCBP3, CAMTA1, ARMCX1, BMP8A, ADAP2, JHY, ASXL3, CACNB3, ARHGAP5-AS1,
ALG10, ABHD17A, CEP164, CCDC152, ARHGAP6, AKAP11, CEBPG, ACVRL1, AURKAIP1, RMC1, BKGD, ADISSP, CAMK2D, C3orf70, ANKRD20A2P, C12orf42, C9orf163, ACO2, CCDC174, BLOC1S6, RIOX1, BHLHE41, C12orf57, ALMS1, ARHGAP22,
KCNJ5-AS1, ATP10D, ARHGAP42, BDNF, CASP7, C18orf54, BAHCC1, ALG2, ADAMTS15, NAXD, AGO3, ACSS3, BANF1, ATP5PO, CENPU, CD160, C6orf120, AVPI1, ANXA1, ARL4D, CCDC8, AP3S2, BICD2, ACADSB, CARHSP1,
CCDC177, BMAL2, ARHGAP11B, ARFGEF2, SHFL, C14orf119, ARMH4, DNAAF19, LMTK1, REX1BD, ABCC3, PKD1L1-AS1, YJU2, CBX1, ARHGDIA, C22orf23, AP5S1, C19orf48P, CAPZB, SGF29, ASAP2, C1QL1, AAAS, SPRING1, AMIGO2,
SNHG28, AFF4, C20orf96, ATP5F1D, BAG5, APCDD1L, VPS35L, NICOL1, CFAP97D1, AMN, ALKBH3, BBS2, CALM2, ATP5PB, ALG14, CAMK2B, ADRA2B, ATOH8, ACAP3, CACNA1H, ADGRL4, CDK5, BAD, CELF1, ARMC2,
FAAP24, ASB16-AS1, CAP2, C2orf72, C1orf216, CACNG6, ANKRD45, CCDC12, CENPS-CORT, CDH13, ANKRD34A, ART5, ALK, BATF3, ATF1, AP2A1, CCT2, AKIRIN2, ANKRD36, CCDC170, BCOR, ADHFE1, ANKHD1, CCDC178, QTGAL,
ACYP1, BDKRB2, CCDC157, CAP1, CDH6, CCT4, ATXN10, BLVRB, ATF7, C5orf63, C1D, BAIAP2, ATIC, MCUB, CCDC3, CENPF, CCDC47, ADM5, ATRN, ARID3C, BNIP2, ATP6AP1, CCPG1, ADCY5, LY6S-AS1,
CDON, AGTRAP, ARAF, ARHGAP10, CDK5R1, BRD1, BTBD3, ARK2N, FIMP1, CA11, CCNB1IP1, CENPL, C1R, CDT1, BCAR1, CDKN2A, ACSL1, TMEM267, AK4, ANG, AVPR1A, BIRC2, BOD1L1, AQP11, CALD1,
CDC42SE1, CCDC15, ANKRD49, BMS1, AMPH, BRWD1, PRMT2IP, ABCE1, RUSF1, NDUFAF8, APOO, BBS5, AGBL2, CCDC184, ANO4, ANK2, CCDC110, C11orf24, ABHD13, C9orf43, ACHE, BCL7A, ARL1, BTN3A3, ACBD5,
ATP5MC1, BRK1, CASC15, ADRA1D, ARNT2, ANKIB1, ZNG1B, ACVR2A, BUD31, CENPH, CIMIP5, DEUP1, ASB2, LINC03042, AZI2, CCNK, ANO1, ARPC2, CAPN7, CHLSN, CCSER2, CACHD1, ABCA17P, BMERB1, C14orf39,
AS3MT, BBX, ACSL3, BCLAF1, CDC42SE2, ATP6V0C, TCIM, ARRDC2, ASB3, ADNP2, CD40, MOSMO, BMP1, APOLD1, ATP8A2, ARHGEF16, CENATAC, C1QTNF6, CDV3, ARMCX5, ANAPC7, C4orf46, CDKL5, ABT1, COQ8A,
BET1L, CDK2, CARD8, CD58, ATP6V1G2, CEMIP, BTG3, CFAP410, AQR, CBL, ADAMTS12, ASRGL1, BTN3A1, CALCOCO2, C10orf88, AKNA, CDRT15P3, ATXN3, CDKAL1, BIN1, CCDC42, ANAPC2, IFTAP, AMER2, CD82,
BLVRA, CALCOCO1, CCKBR, ADAT1, ALDH1A2, CBR4, ANKRD12, CCDC86, ADAT2, CCDC180, ATXN7L3B, INSYN1, ADORA2A-AS1, AXIN2, GRK3, AIP, CCDC138, ABCC6, ACAD11, ACTA2, CASP10, ABHD5, AKR1B15, ADARB1, CASP3,
BCL2, CAB39L, BRMS1L, CDC42EP5, ABHD14A, ATP2B2, CDK20, ATP5MC2, CAMSAP1, ACP6, BLOC1S5-TXNDC5, ARHGEF17, BCR, C12orf43, B4GALT1, ANKRD34B, ZNF22-AS1, ASCC3, CCDC137, C17orf75, ADPRS, BCL7B, ATP6V1H, ATP5PF, RMP64,
BUB3, CBX5, BRSK1, ATG16L1, CEBPA, ARHGAP18, BCCIP, CCDC102B, ANKRD24, CEBPB, ADAMTS9-AS2, ADRB1, BTBD2, AUH, AKAP7, MAPDA, CD320, GRK2, AAK1, BRAP, ADPGK, ARHGAP19-SLIT1, C1GALT1, APEX1, CCDC186,
AGAP1, AKAP13, C19orf73, ASL, ADGRD2, BICC1, BAX, C4orf51, APMAP, CASP2, CDKL1, DNAI7, CALM1, LINC02872, ARPC5, ATL1, BARHL2, ABI1, CEP112, C12orf75, CDC42EP3, BNC1, ATXN7, BCL2L11, CFAP20DC,
C2CD4C, CAST, CENPM, ATP6V0A2, AK3, RLIG1, ARID2, CDC37, AKR1B1, CCDC71, PAXX, AGRN, CFAP418, CDC73, AACS, CENPC, CCSER1, APLP1, CABLES2, ADIRF, BAG4, ARAP1, DRC2, ACTR2, APOL6,
CDCA4, DCPH1, ALAD, AAGAB, ANLN, AKTIP, BCL11B, PIERCE1, CCDC9B, AHCTF1, ARL4C, CD47, CASP6, ABCB9, C3orf36, CDYL2, COA8, BBS12, ATG14, C21orf58, ANGPT1, CC2D1A, CDK4, CDK5RAP3, ACTR3,
CCDC85B, CCDC51, CATSPERG, AGFG1, CAD, C1GALT1C1, ANO6, ANKRD13B, AMMECR1L, CCDC87, ANKRD17, CARF, C5orf52, ACP2, CBX6, ANKH, CCDC57, ABTB3, CCBE1, ADAM19, CCT7, CCDC9, C1orf159, C6orf52, AHR,
CAPRIN2, AUNIP, ACOT9, ARL2, ATP5IF1, BAZ2A, ACAD10, ARAP2, ADCY1, BORCS6, ALKBH4, ANKRD54, ODAD3, ADM, BTG2, CBR1, ARTN, AKAP10, CCNDBP1, CCNI2, ABLIM1, CDO1, ATP11B, APLF, ARID3A,
BZW2, CCDC85C, ARL5B, CIMIP6, ABHD12B, BSND, CCT6A, ALPL, ATP6V0CP3, CCDC61, ATAD3A, ARRDC1-AS1, SMIM29, ATMIN, CFAP161, ANKRD18DP, A4GALT, ARHGAP12, B3GLCT, SPMIP4, ACBD7, ACTL6A, ABCA1, BCAS3, C1RL-AS1,
BOLA1, BSG, CDC26, B3GAT2, BPHL, CENPQ, BBC3, CEP250, ABL1, CA8, CC2D1B, B3GNT5, AP1G2, AFG3L2, CCAR2, ODAD1, C2orf76, C17orf58, ARHGAP26, BNIP3L, CFAP184, ABRACL, BTN1A1, ASNS, ACAP2,
ANKRD33B, AJM1, ALDH18A1, BHMT2, BEST4, ANKEF1, ANKRD13A, CFAP65, CASC2, AXIN1, NOCT, CCNG2, CDC42BPB, RNF32-DT, ANO10, C9orf78, BRWD1-AS1, BTBD10, ARMCX4, ABCA11P, BRWD3, ACY1, ARRDC4, CCT8, BMPER,
BRPF1, ADGRB2, ASCC2, CBFA2T2, ASTE1, CCDC121, ABCF2, STMP1, AP1S1, CDK13, ARHGAP11A, ALDH3A2, ADAM17, CENPS, APOL2, ANKRA2, ABR, ARL6IP4, DMAC2L, ASTN1, RAB5IF, ARSJ, ATG10, AFTPH, ARFRP1,
TSPOAP1, BCO1, CCDC90B, ATP1A3, BHLHE22, AMZ2P1, CENPV, CAMLG, ATOH1, ALCAM, ALDH4A1, AHDC1
